Organism: Homo sapiens
Source: Enrichr library Rare Diseases GeneRIF ARCHS4 Predictions
Set type: genes associated with a disease
Resource: https://www.ncbi.nlm.nih.gov/gene/about-generif

Genes (200):
ERF, RNH1, SLC15A3, ANAPC2, TPD52L2, RAB5C, RELB, SBNO2, TNIP1, TFE3, SQOR, SRXN1, MAP3K11, RAB1B, PGAP6, ZDHHC5, SKIC2, MAP2K3, TRAPPC14, LRP10, SH3BP5L, AKT1S1, APH1A, PPM1M, TWF2,
PPP1R18, TOM1, FBXW5, GRN, GNB2, ARRB2, SECTM1, MGAT4B, ABCD1, LAPTM5, LMF2, FCGRT, FLII, CTSZ, KIAA2013, GNAI2, SLC4A2, STK40, HLA-A, STXBP2, GRK6, HK3, NAGLU, IL17RA, EML3,
STAT6, RPS6KA1, UNC93B1, TLR2, KLF16, SZRD1, ARAP1, SIGLEC9, USF2, ARSA, WDR1, RIN3, DNASE1L1, RXRA, GAK, RHOG, ARHGEF2, LILRB3, PPP6R1, CYBA, SLC66A2, SEC61A1, TNFRSF1B, SPI1, APOBR,
HEXB, SLC16A3, CTSD, PLEKHO2, OGFR, PNPLA6, GRINA, NAPA, AMDHD2, ELL, SIRPA, CD68, GMIP, GBA1, EHBP1L1, ZYX, RARA, ANXA11, IMPDH1, SDF4, CCR1, PRKCD, ISY1-RAB43, FBRS, TBC1D2,
HM13, TMEM127, ADAM8, RAB35, CAPZB, PLEKHM2, NCF2, TAOK2, CHPF2, TAGLN2, CHST15, VASP, NFKB2, LASP1, SH3BP1, TGFB1, NUCB1, PSAP, PARP10, TYMP, IKBKG, DNM2, ZDHHC18, DPP7, EHD1,
CLPTM1, ADGRE5, WDTC1, C5AR1, UAP1L1, PXN, PLXNB2, UBTD1, BAX, TCIRG1, CLCN7, CTDSP1, ATG2A, ELF4, GAA, CAPNS1, CHMP4B, WDR81, IFNGR2, MVP, PPP1R12C, LAMP1, BCL3, MAPKAPK2, PHC2,
TLN1, CSK, NINJ1, CTSA, DCAF15, LYN, MAN2B1, MYO9B, OSCAR, TNFRSF14, CSNK1G2, P4HB, LITAF, IFI30, TNFSF12, MOGS, EFHD2, OAZ1, TNFRSF1A, HCK, VPS37C, ACP2, SHKBP1, RAPGEF1, ZNF865,
TYK2, PILRA, MGAT1, TPP1, ACSL1, UPF1, AP5Z1, PACSIN2, FURIN, HS1BP3, CEBPB, CORO1B, TPCN1, TMEM259, ARHGEF18, ITGAX, AP5B1, DHX34, SLC38A10, NADK, CDC37, TRIM25, MED25, TICAM1, TMBIM1

Gene list: Cystinosis
